# Resting_cell

Organism: Homo sapiens
Source: Enrichr library Jensen TISSUES
Set type: genes or proteins expressed in a tissue or cell type
Resource: http://tissues.jensenlab.org/

Genes (14):
- AP1S1 (adaptor related protein complex 1 subunit sigma 1)
- CD4 (CD4 molecule)
- DECR1 (2,4-dienoyl-CoA reductase 1)
- FDXR (ferredoxin reductase)
- IL2 (interleukin 2)
- MAPKAPK5 (MAPK activated protein kinase 5)
- NCF1 (neutrophil cytosolic factor 1)
- NCF2 (neutrophil cytosolic factor 2)
- NCF4 (neutrophil cytosolic factor 4)
- NFKBIA (NFKB inhibitor alpha)
- NOXO1 (NADPH oxidase organizer 1)
- ORAI1 (ORAI calcium release-activated calcium modulator 1)
- RRM2B (ribonucleotide reductase regulatory TP53 inducible subunit M2B)
- XK (X-linked Kx blood group antigen, Kell and VPS13A binding protein)
